Organism: Homo sapiens
Source: miEAA, GO Annotations indirect mature

microRNAs (31):
hsa-miR-147a, hsa-miR-223-5p, hsa-miR-302f, hsa-miR-3157-3p, hsa-miR-330-3p, hsa-miR-335-5p, hsa-miR-338-3p, hsa-miR-3616-5p, hsa-miR-3651, hsa-miR-4310, hsa-miR-4423-5p, hsa-miR-4659a-5p, hsa-miR-4659b-5p, hsa-miR-4662a-5p, hsa-miR-4670-3p, hsa-miR-4776-3p, hsa-miR-5010-3p, hsa-miR-5590-5p, hsa-miR-573, hsa-miR-574-5p, hsa-miR-634, hsa-miR-6501-5p, hsa-miR-6767-3p, hsa-miR-6818-5p, hsa-miR-6867-5p,
hsa-miR-6886-3p, hsa-miR-7157-5p, hsa-miR-744-3p, hsa-miR-7705, hsa-miR-874-3p, hsa-miR-938

microRNA set: cellular response to ethanol (GO:0071361)
